Organism: Mus musculus
Source: Alliance of Genome Resources disease annotations
Evidence codes: IEA electronic annotation

Associated genes (1):
- Dph2 (DPH2 homolog): implicated via orthology, IEA based on DPH2 (Hsa)

Disease: diphthamide deficiency syndrome 2
A diphthamide deficiency syndrome that has material basis in homozygous or compound heterozygous mutations in the DPH2 gene on chromosome 1p34.1.
Identifier: DOID:0070478
Synonyms: DEDSSH2; developmental delay with short stature, dysmorphic facial features, and sparse hair 2
Parent terms: is a diphthamide deficiency syndrome; is a Facies
